Gene set: abnormal estrous cycle
Species: Mus musculus (genes given as human orthologs)
Database: Harmonizome dataset MPO Gene-Phenotype Associations
Description: failure of progression or aberrant timing of the regular female reproductive cycle of non-primate placental mammals that is under hormonal control and includes a period of heat (mating receptivity), followed by ovulation and complex changes in the reproductive tract, followed by reabsorbtion of the endometrium if pregnancy does not occur (Mammalian Phenotype Ontology, MP_0001927)
Link: http://www.informatics.jax.org/searches/Phat.cgi?id=MP:0001927
Set type: phenotype
Association: gene-phenotype associations from phenotyping studies of knockout mice
Measurement: association by various assays depending on phenotype

Genes (79):
ACVR2A, ADCYAP1R1, AFP, AKR1C3, ATM, BMAL1, BMPR1B, C3, CBS, CDK4, CDKN1B, CEBPB, CFTR, CHRNA7, CHST8, CLOCK, CSF1, CSF1R, CSF2, CYP27B1, CYP7B1, DDX20, DRD2, ESR1, ESR2,
FANCL, FOXA2, FOXN1, FOXO3, FSHB, FSHR, GABBR1, GHR, GNRH1, GNRHR, GPR149, GPR3, HMGA2, IL2RG, IL5, INSL3, INSL5, IRS2, KISS1, KISS1R, LATS1, LEP, LEPR, LHB, LHCGR,
LHX9, MAGEL2, MITF, NCOA3, NHLH2, NOS2, NOS3, NPC1, NPR2, NR2F2, NTF3, PCSK6, PER1, PER2, POSTN, PRL, PTPRS, RORA, SCD, SIRT1, SRY, THRA, TIMP1, TIPARP, TNF,
TSHR, UBE2Q1, VDR, VGF
